Organism: Homo sapiens
Source: ChEA3 tissue library, innate immunity
Content: genes co-expressed with the factor in samples of this tissue

Co-expressed genes (300):
RABIF, STMN1P1, RP11-100G15.12, SRSF9P1, AC011431.1, BNIP3P8, RP11-373N22.4, RP11-277I20.2, KATNBL1P3, RP11-288C17.1, FCF1P1, RP11-325L12.5, PRSS29P, AC013399.3, RP11-91P24.3, RP11-301G19.2, RP11-144C15.1, ZNF560, RP11-74C1.2, PTTG1P1, OR7A19P, SSX2, RP11-343C2.7, AK4P2, RP4-809F18.1,
HNRNPCP7, ALB, CHST4, RP11-117N2.2, RP3-465N24.5, AC130709.1, RP11-277I20.3, NPM1P11, DDX18P1, RP4-631H13.6, OPN1SW, FNDC9, PHB1P3, HMGN1P35, CYP4A22, RP11-257K9.8, EEF1DP4, OR7E59P, RAD17P2, AC016549.1, AC233755.1, ETF1P2, LYPD8, AFP, RPL12P44,
RPS15AP1, ALOX12P1, ABCA11P, NOXRED1, SERBP1P3, FUT5, PCDHGA3, RAB40A, ZNF239, APOC4, TEX13C, TBCC, BMP3, SCB-64M4.1, MYLK4, ARMC10P1, CHCHD3P3, CCDC196, AC079199.2, SEC22A, RP11-451F14.1, PHB1P9, UCK1, CSRP3, PLEKHB1,
RP11-29O13.1, RP11-760D2.13, SHLD2P3, CALM2P2, RHOT2, AC002985.3, ACAP1, OLFML1, RP4-682C21.2, ANKRD23, SSX2B, RP11-820K3.2, ABCA10, SEMA4F, RPSAP74, INTS14, RP11-823P9.3, RP1-228H13.1, DNAI7, SLC22A10, OR8S1, RP1-308E4.1, CSTL1, RPS4XP2, RP11-208P4.1,
INKA1, SLC25A35, RP11-835E18.4, MLIP, GOLGA6L1, RP11-383G6.4, PRAP1, TSGA13, SMYD4, CLUHP3, ATF7, NME8, DDX43, BEST4, CTD-2299E8.1, SMPD4, NIFKP4, DOHH, AC068044.1, GPR26, PRLHR, ADAMTS5, KLF17, MYL12BP1, SAMD15,
SUN3, CTC1, CYP1A1, ACTG1P20, CD27, GDF5-AS1, LCA5L, RABEP2, RNASE10, ZNF692, HS1BP3, RP11-295H24.3, AC010468.1, GALNT4, CBX3P2, PCDHGB8P, TXNRD2, IMMP1L, RNASEH2C, RP11-777J24.1, CIBAR2, RTN4IP1, IRAG2, FAM78B, ZFTRAF1,
HSP90AB7P, BRD3, CTD-2301A4.3, THAP6, RP11-305M3.2, TSR2, MAB21L4, RPL7AP26, ASB6, GCFC2, GSTM2, ADGRG5, FAM9B, CYP4B1, TACR2, CASQ2, UPK1B, CFHR1, P4HTM, IKZF3, CARINH, FCRL1, SIRT6, RFX5, ABHD14B,
USP9YP4, RP11-462B18.1, LRP2BP, PON1, PANK4, USP6, SIMC1, HOGA1, NPIPB8, RPUSD4, RP11-793H13.10, DNAJC4, TBX6, TSSK2, RP11-128B16.5, ANKRD49, ALOX12, DMKN, ACP7, MTCO3P21, HCG4P11, LYRM9, POLA2, SEPTIN7P7, AC009245.3,
XXBAC-BPG181B23.6, AGAP12P, ENDOD1, GYPA, SLC22A11, ENTPD1, RBM48, BCAN, TSSC4, INPP5D, PCDHAC2, RP11-134E15.2, ZFAND2B, CTB-50L17.14, AP005901.1, FAM30C, MIOX, VWA5B1, CYP3A43, SAXO6, CCDC83, CTD-2349B8.1, SMIM22, ZNF660, SLC25A20,
RP11-163E9.1, RP11-52B19.10, POC1B-GALNT4, SMIM12, AL353662.1, NMUR1, CORO7, NT5C3AP1, FKBP9P1, ZBTB3, BCAS1, RP11-147I3.1, ETFRF1, SURF2, MAN2C1, WTAPP1, TXNDC11, IL5RA, TRIM69, VMA12, PAM16, DEPDC5, EFHD1, ZNF90P3, ABCC4,
NOSTRIN, RBM14-RBM4, KLK11, IQCF1, KASH5, RPP21, SNCB, TRMT44, BANP, PTCD1, SLC22A5, LRRC10, RP4-701O16.5, TMEM141, TOR2A, NDOR1, IPPK, LINC03042, NVL, EXOC8, ZBP1, SLC25A41, FBXO2, PIN4, ACADL,
LURAP1, DSTNP2, RPS12P20, PRIM1, CFAP410, NGDN, SPATA1, FMO9P, AC002429.5, ARL17B, RP11-526D8.11, GBGT1, ACTG1P9, CTB-167G5.6, C1QTNF9, GPR174, RP11-113D6.10, CABP4, ANKRD36BP1, RP11-444E17.6, BSCL2, ENTPD6, CNTD1, KCNC2, ZNF699

Transcription factor: ZNF672 (zinc finger protein 672)
